# duodenum muscularis

Organism: Mus musculus
Source: Alliance of Genome Resources curated wild-type expression
Aspect: anatomical structure

Genes expressed here (1):
- Rras2 (RAS oncogene related 2): (TS28, knock-in reporter) PMID:22535521

Identifier: EMAPA:27243
Parent terms: is a gut muscularis; part of duodenum
